Organism: Mus musculus
Source: Alliance of Genome Resources curated wild-type expression
Aspect: anatomical structure

Genes expressed here (24):
- Neurl3 (neuralized E3 ubiquitin protein ligase 3): (TS16, knock-in reporter) PMID:37230320
- Kdr (kinase insert domain protein receptor): (TS15, immunohistochemistry) PMID:17626278; (TS12, RNA in situ) PMID:10473142; 2 more
- Abi3bp (ABI family member 3 binding protein): (TS15, RNA in situ) PMID:12644598
- Lyve1 (lymphatic vessel endothelial hyaluronan receptor 1): (TS17, immunohistochemistry) PMID:16502417
- Pecam1 (platelet/endothelial cell adhesion molecule 1): (TS17, immunohistochemistry) PMID:27389484; (TS17, immunohistochemistry) PMID:38237079; 2 more
- Notch4 (notch 4): (TS13, RNA in situ) PMID:9189758
- Cd34 (CD34 antigen): (TS14, RNA in situ) PMID:9310481
- Acvrl1 (activin A receptor, type II-like 1): (TS13, knock-in reporter) PMID:12970115
- Fn1 (fibronectin 1): (TS17, immunohistochemistry) PMID:8937746
- Postn (periostin, osteoblast specific factor): (TS15, RNA in situ) PMID:12799472
- Nfatc1 (nuclear factor of activated T cells, cytoplasmic, calcineurin dependent 1): (TS13, RNA in situ) PMID:9515963
- Stab2 (stabilin 2): (TS16, immunohistochemistry) PMID:17626278; (TS15, immunohistochemistry) PMID:17626278; 1 more
- Tgfb1 (transforming growth factor, beta 1): (TS12, RNA in situ) PMID:7687212
- Ephb4 (Eph receptor B4): (TS15, knock-in reporter) PMID:10518221; (TS14, knock-in reporter) PMID:10518221
- Hhex (hematopoietically expressed homeobox): (TS13, RNA in situ) PMID:9389666
- Mtus1 (mitochondrial tumor suppressor 1): (TS17, immunohistochemistry) PMID:24288149
- Chst15 (carbohydrate sulfotransferase 15): (TS13, RNA in situ) PMID:17051481
- Pitx2 (paired-like homeodomain transcription factor 2): (TS15, RNA in situ) PMID:12642485; (TS18, RNA in situ) PMID:8944018
- Tagln2 (transgelin 2): (TS15, RNA in situ) PMID:12049783
- Tek (TEK receptor tyrosine kinase): (TS13, RNA in situ) PMID:1630810
- Gata4 (GATA binding protein 4): (TS13, RNA in situ) PMID:8045339
- Aplnr (apelin receptor): (TS12, RNA in situ) PMID:10473142
- Rps28 (ribosomal protein S28): (TS13, knock-in reporter) PMID:9784405
- Tgfb2 (transforming growth factor, beta 2): (TS12, RNA in situ) PMID:7687212

Further genes annotated to more specific terms (2):
Acta2, Epor

Structure: vitelline vein
Identifier: EMAPA:36021
Parent terms: is a vitelline blood vessel
Child terms with annotated genes: vitelline vein embryonic part (2); vitelline vein extraembryonic part (2); left vitelline vein (2); right vitelline vein (1)
